# LEF1 (lymphoid enhancer binding factor 1)

Organism: Homo sapiens
Source: ChEA3 tissue library, liver
Content: genes co-expressed with the factor in samples of this tissue

Co-expressed genes (300):
APCDD1, CACNA1I, CYP4F35P, RASL11B, CYP4F34P, PGM5, ISM1, DMP1, SPRR2D, WFIKKN2, LORICRIN, PCSK2, CDRT15P2, LAMP5, KRTAP6-2, ROBO3, CIMIP2B, COL11A2, MUCL1, MEPE, KLKP1, LIX1, AC072052.7, OR7E154P, IBSP,
PANX3, BNIP3P41, RP11-627D16.2, SPRR2C, ALX4, RP11-304F15.5, SPOCK3, PTX4, SP7, TMSB4XP8, CCNQP3, LIPI, CTD-2367A17.1, RP11-124G5.2, SOST, LRRC3B, CELF3, FGF20, ARHGAP1, CHSY1, RIPPLY2, AC000041.10, BRF2, TXLNB, KLK2,
CTNNA2, GABRA4, ELN, CADPS, C1QTNF7, RP11-375A20.1, CD8B2, CLEC4GP1, RP11-973N13.5, AC016727.3, GEM, RP1-140J1.4, ASCL5, UBTFL8, CH17-164J11.1, WIF1, KLK15, SMAD6, AC013403.13, LAMC3, SLC7A8, ANTXR1, RP11-216M21.4, INSC, CNR1,
RXFP3, RP11-788A1.1, RIIAD1, OGN, MYH7B, RP11-458I4.2, AC098831.4, DCHS2, FIBIN, RP11-330M2.3, PNOC, VSIG8, GABRA1, CTD-2651B20.2, DKK2, RAB28P1, RPS26P2, CACNA1S, ATG13, RP11-19N8.3, OR7E157P, CD8B, CTD-3074O7.7, OPN1LW, RP11-413E1.2,
CDRT15L2, ASPN, RP11-216P6.2, TMEM132C, WBP1LP7, GXYLT1P2, BRINP1, ECEL1, KDM4E, CHRNA3, GRM3, DEPP1, GAPDHP48, ASTN1, ABCC8, RP11-261B23.1, DSPP, ZBTB7C, RP11-887P2.3, PLPP1, CYTH3, JAM2, NXPH3, RP11-335L23.2, MMP20,
PHF21A, FAM90A20, OBP2B, ATN1, CTD-2224J9.4, DDX24, LHFPL1, PCDHB15, DAZ4, LRRTM1, GRID2IP, PDZRN3, COX5BP7, RP11-374M1.9, STMN4, IFITM5, HRC, CYP4F29P, TWIST1, RP11-54D18.2, HMGN1P13, AC005363.9, SYNDIG1, IGHV3-29, RBFOX1,
LRP4, AMD1P1, C11orf96, RFTN2, SPRY1, CSMD2, TMEM119, CABP1, BSNDP2, LRRC4C, LL0XNC01-16G2.1, IRAG1, FAM27B, COL15A1, FNDC1, TSPAN5, ETV5, RP11-1315F8.2, SDHDP6, CKMT2, ABCD1P3, CCDC178, OR7E136P, CHST1, RP11-597M17.3,
COPS8P2, ALDH1A3, RP11-1037D22.1, ATP5PBP5, DPPA3P1, PRSS56, NFYC, RP11-507J18.1, CFAP144, SMARCE1P5, TMEFF2, RP11-803B1.3, CREB3L1, OR10H5, YWHAE, TBX4, MADD, LRRC74A, ECEL1P1, FRRS1L, PHF1, HTR1F, RP11-479A21.1, ABR, RP11-290D2.5,
NKD1, RPL12P30, LYZL2, SYNPO2, RP11-215A19.2, RP11-111F16.2, RNF10P1, IGFBP7, BCL2L2, GLI1, GDNF, DDX17, EXOSC3P2, AJAP1, CALN1, KRTAP22-2, KCNH5, SGCG, FAM90A11, KAZN, ATF4, LRRC10B, LELP1, NR2E1, RP4-614C10.1,
ADARB1, DRC11, MAP6, GPC4, VIT, C2CD2, KRTAP6-3, KHDRBS3, CA3, NTMT2, COLGALT2, UNC5C, RP11-4K3__A.3, ATP6V1C1, GABPB1, RP5-1115A15.2, ZNF496, COX4I2, SFRP4, RP11-168A11.4, FREM1, UAP1L1, MXRA8, FAM161B, SMCO2,
MPPED2, MAN1B1, RP11-211N8.6, RP11-8L8.1, MSANTD2, ETV1, EDN3, ZNF514, AC079781.7, NKX6-1, PRDM11, PAFAH1B1, CSNK1E, RP11-611L7.2, JAKMIP3, AC007560.1, CASS4, ZNF12, TARS3, BGN, RP11-137L10.5, RP11-175B9.3, UCP3, FGF22, LRRC32,
HIC1, SPMIP5, CYSLTR2, RP3-389A20.5, RP11-12A20.4, NKAIN4, ST8SIA2, METTL16, AC074141.1, LAMA2, IQCK, TG, TCF23, PABPC4L, LCA5, ADGRA2, COL6A4P2, PLCB4, SCARA5, DPP10, RFX3, EFCAB7, HNRNPA1P16, RIMS3, TAF9P3
